GO term: Rho GDP-dissociation inhibitor activity
Species: Arabidopsis thaliana
Database: Gene Ontology annotations
Description: Prevents the dissociation of GDP from the small GTPase Rho, thereby preventing GTP from binding.
Identifier: GO:0005094
Parent terms: is a GDP-dissociation inhibitor activity
Aspect: molecular function
Evidence codes: IBA biological aspect of ancestor; IEA electronic annotation

Genes annotated directly (3):
- AT1G62450 (Immunoglobulin E-set superfamily protein): enables, IEA; IBA
- SCN1 (Immunoglobulin E-set superfamily protein): enables, IEA; IBA
- AT1G12070 (Immunoglobulin E-set superfamily protein): enables, IEA; IBA
